Organism: Bos taurus
Source: Gene Ontology annotations
Aspect: biological process
Evidence codes: IEA electronic annotation

Genes annotated directly (1):
- ARL8B (ADP ribosylation factor like GTPase 8B): involved in, IEA

GO term: viral exocytosis
The exit of a fully formed virion particles from the host cell by exocytosis via a host vesicle.
Identifier: GO:0046754
Synonyms: viral egress by exocytosis
Parent terms: is a non-lytic viral release
